Organism: Danio rerio
Source: FishEnrichr library GO Biological Process 2018
Set type: genes annotated to a Gene Ontology biological process

Genes (11):
- cwc27 (CWC27 spliceosome associated cyclophilin)
- fkbp1aa (FKBP prolyl isomerase 1Aa)
- fkbp1ab (FKBP prolyl isomerase 1Ab)
- fkbp1b (FKBP prolyl isomerase 1B)
- fkbp4 (FKBP prolyl isomerase 4)
- fkbp5 (FKBP prolyl isomerase 5)
- ogfod1 (2-oxoglutarate and iron-dependent oxygenase domain containing 1)
- ppil1 (peptidylprolyl isomerase (cyclophilin)-like 1)
- ppil2 (peptidylprolyl isomerase (cyclophilin)-like 2)
- ppil3 (peptidylprolyl isomerase (cyclophilin)-like 3)
- ppwd1 (peptidylprolyl isomerase domain and WD repeat containing 1)

Gene set: peptidyl-proline modification (GO:0018208)
